Organism: Homo sapiens
Source: Alliance of Genome Resources disease annotations
Evidence codes: IEA electronic annotation

Associated genes (13):
- VWF (von Willebrand factor): marker via orthology, IEA based on Vwf (Rno)
- RAPGEF1 (Rap guanine nucleotide exchange factor 1): marker via orthology, IEA based on Rapgef1 (Rno)
- PTGER2 (prostaglandin E receptor 2): implicated via orthology, IEA based on Ptger2 (Rno)
- PTGS1 (prostaglandin-endoperoxide synthase 1): implicated via orthology, IEA based on Ptgs1 (Rno)
- FGFR1 (fibroblast growth factor receptor 1): marker via orthology, IEA based on Fgfr1 (Rno)
- ITGAM (integrin subunit alpha M): implicated via orthology, IEA based on Itgam (Rno)
- NR4A1 (nuclear receptor subfamily 4 group A member 1): marker via orthology, IEA based on Nr4a1 (Rno)
- CX3CR1 (C-X3-C motif chemokine receptor 1): marker via orthology, IEA based on Cx3cr1 (Rno)
- FBN1 (fibrillin 1): marker via orthology, IEA based on Fbn1 (Rno)
- GADD45G (growth arrest and DNA damage inducible gamma): marker via orthology, IEA based on Gadd45g (Rno)
- CX3CL1 (C-X3-C motif chemokine ligand 1): marker via orthology, IEA based on Cx3cl1 (Rno)
- PDGFD (platelet derived growth factor D): marker via orthology, IEA based on Pdgfd (Rno)
- ITGA8 (integrin subunit alpha 8): marker via orthology, IEA based on Itga8 (Rno)

Further genes annotated to more specific terms (24):
- ANGPT2 (angiopoietin 2)
- C3 (complement C3)
- CCL2 (C-C motif chemokine ligand 2)
- CCN2 (cellular communication network factor 2)
- CCR6 (C-C motif chemokine receptor 6)
- CDK2 (cyclin dependent kinase 2)
- CDKN1B (cyclin dependent kinase inhibitor 1B)
- CFB (complement factor B)
- CFH (complement factor H)
- CFHR5 (complement factor H related 5)
- CXCR1 (C-X-C motif chemokine receptor 1)
- DGKE (diacylglycerol kinase epsilon)
- EDN1 (endothelin 1)
- EP300 (EP300 lysine acetyltransferase)
- F5 (coagulation factor V)
- FN1 (fibronectin 1)
- IL1B (interleukin 1 beta)
- MYOC (myocilin)
- PFN1 (profilin 1)
- PRF1 (perforin 1)
- SOX18 (SRY-box transcription factor 18)
- SPARC (secreted protein acidic and cysteine rich)
- TGFBR2 (transforming growth factor beta receptor 2)
- TSLP (thymic stromal lymphopoietin)

Disease: mesangial proliferative glomerulonephritis
Inflammation of the renal glomeruli characterized histologically by proliferation of MESANGIAL CELLS and increase in the MESANGIAL EXTRACELLULAR MATRIX.
Identifier: DOID:4783
Synonyms: mesangioproliferative glomerulonephritis
Parent terms: is a glomerulonephritis
Child terms with annotated genes: Chronic Mesangial Proliferative Glomerulonephritis (24)
